Organism: Rattus norvegicus
Source: Reactome, Enrichment Map gene sets
Note: members projected from human orthologs

Genes (32):
Socs3, Irf9, Jak1, Ptpn6, LOC120103160, Usp18, Ubc, Stat2, Ifnb1, Ifna1, Ifnar2, ENSRNOG00000065554, Ptpn1, Kpna1, Ubb, LOC120103161, Ubbl1, Socs1, Stat1, Kpnb1, Tyk2, LOC120103158, Ifnar1, Rps27a, Ifna4,
Rnasel, LOC120103163, Abce1, Ptpn11, Ifna4l1, LOC120103159, LOC120103162

Pathway: Interferon alpha beta signaling
Identifier: 10185765
